Phenotype: photoresponse recovery
Species: Danio rerio
Database: ZFIN single-gene phenotypes, by affected structure or process
Description: The processes required for a photoreceptor to recover, following light activation, so that it can respond to a subsequent light stimulus. Photoreceptor recovery requires the shutoff of active participants in the phototransduction cascade, including the visual pigment and downstream signal transducers.
Identifier: GO:0036368
Parent terms: is a response to light stimulus
Aspect: biological process

Genes whose perturbation gives this phenotype (4):
- eml1 (EMAP like 1): (process quality) WT + MO1-eml1 ZDB-PUB-131204-1
- grk7a (G protein-coupled receptor kinase 7a): (decreased efficacy) WIK + MO1-grk7a ZDB-PUB-150808-13
- rcvrn2 (recoverin 2): (increased efficacy) WIK + MO1-rcvrn2 ZDB-PUB-150808-13
- rcvrn3 (recoverin 3): (increased efficacy) WIK + MO1-rcvrn3 ZDB-PUB-150808-13
